# negative regulation of interleukin-17 production

Organism: Rattus norvegicus
Source: Gene Ontology annotations
Aspect: biological process
Evidence codes: IEA electronic annotation; IMP mutant phenotype; ISO sequence orthology

Any process that stops, prevents, or reduces the frequency, rate, or extent of production of any member of the interleukin-17 family of cytokines.

Genes annotated directly (4):
- Ddit3 (DNA-damage inducible transcript 3): acts upstream of, ISO
- Mir125a (microRNA 125a): involved in, IMP PMID:30972208
- Mir181c (microRNA 181c): acts upstream of, ISO
- Mir20a (microRNA 20a): acts upstream of, ISO

Genes annotated directly: involved in, IEA; ISO (5):
- Il12b (interleukin 12B)
- Il27ra (interleukin 27 receptor subunit alpha)
- Il36rn (interleukin 36 receptor antagonist)
- Prnp (prion protein)
- Tgfb1 (transforming growth factor, beta 1)

Genes annotated directly: involved in, ISO (14):
Arg2 Foxp3 Ifng Il12a Mir136 Mir146b Mir383 Mirlet7f-1 Mirlet7f-1os Mirlet7f2 Nckap1l Tlr4 Tnfsf4 Vsir

Genes annotated directly: acts upstream of or within, ISO (5):
- Otud5 (OTU deubiquitinase 5)
- Ubr5 (ubiquitin protein ligase E3 component n-recognin 5)
- Tusc2 (tumor suppressor 2, mitochondrial calcium regulator)
- Parp1 (poly (ADP-ribose) polymerase 1)
- Tlr2 (toll-like receptor 2)

Identifier: GO:0032700
Synonyms: down regulation of interleukin-17 production; downregulation of interleukin-17 production; negative regulation of Cytotoxic T-lymphocyte-associated antigen 8 secretion; negative regulation of IL-17 production
Parent terms: is a negative regulation of cytokine production; is a regulation of interleukin-17 production
Regulates: negatively regulates interleukin-17 production
